# inhibitory synapse

Organism: Macaca mulatta
Source: Gene Ontology annotations
Aspect: cellular component
Evidence codes: IBA biological aspect of ancestor; IEA electronic annotation

A synapse in which an action potential in the presynaptic cell reduces the probability of an action potential occurring in the postsynaptic cell.

Genes annotated directly (1):
- LHFPL4 (LHFPL tetraspan subfamily member 4): is active in, IBA | located in, IEA

Genes annotated directly: located in, IEA (7):
SLC32A1, IGSF21, GABRA2, GLRA1, IGSF9, DAG1, GAD1

Identifier: GO:0060077
Parent terms: is a synapse
